Relations of Homo sapiens TMEM100 in curated interaction databases, through Pathway Commons

TMEM100 interacts with AQP6 (IntAct/BioGRID) [PMID 32296183]; CCDC57 (IntAct/BioGRID) [PMID 25416956, 32296183]; CD33 (IntAct/BioGRID) [PMID 32296183]; CLDN7 (IntAct/BioGRID) [PMID 32296183]; COMT (IntAct/BioGRID) [PMID 32296183]; CREB3 (IntAct/BioGRID) [PMID 21516116]; DDX39A (BioGRID) [PMID 32393512]; EBP (IntAct/BioGRID) [PMID 32296183]; ERGIC3 (IntAct/BioGRID) [PMID 32296183]; F11R (IntAct/BioGRID) [PMID 32296183]; FAM209A (IntAct/BioGRID) [PMID 32296183]; FNDC9 (IntAct/BioGRID) [PMID 32296183]; GJA8 (IntAct/BioGRID) [PMID 32296183]; GPR152 (IntAct/BioGRID) [PMID 32296183]; HSD17B13 (IntAct/BioGRID) [PMID 32296183]; IFNGR1 (IntAct/BioGRID) [PMID 32296183]; JAGN1 (IntAct/BioGRID) [PMID 32296183]; LHFPL5 (IntAct/BioGRID) [PMID 32296183]; MEOX2 (IntAct/BioGRID) [PMID 25416956]; NUP93 (IntAct/BioGRID) [PMID 32296183]; REEP1 (IntAct/BioGRID) [PMID 32296183]; RETREG3 (IntAct/BioGRID) [PMID 32296183]; RMDN3 (IntAct/BioGRID) [PMID 32296183]; RNF19B (IntAct/BioGRID) [PMID 32296183]; SLC30A4 (IntAct/BioGRID) [PMID 32296183].
TMEM100 interacts with SLC35A5 (IntAct/BioGRID) [PMID 32296183]; STING1 (IntAct/BioGRID) [PMID 32296183]; STX1A (IntAct/BioGRID) [PMID 32296183]; TMEM130 (IntAct/BioGRID) [PMID 32296183]; TMEM167B (IntAct/BioGRID) [PMID 32296183]; TMEM52B (IntAct/BioGRID) [PMID 32296183]; TMEM79 (IntAct/BioGRID) [PMID 25416956]; TMEM80 (IntAct/BioGRID) [PMID 32296183]; VSIR (IntAct/BioGRID) [PMID 32296183].